# rhythmic behavior

Organism: Homo sapiens
Source: miEAA, miRPathDB GO Biological process mature

microRNAs (7):
hsa-miR-125a-5p, hsa-miR-153-3p, hsa-miR-200a-5p, hsa-miR-34a-3p, hsa-miR-518c-3p, hsa-miR-6731-5p, hsa-miR-8085
